Compound: PD230518
Species: Homo sapiens
Database: Probes & Drugs

Targets (4):
- FTL (ferritin light chain): biochemical pActivity 4.5
- ALDH1A1 (aldehyde dehydrogenase 1 family member A1): biochemical pActivity 4.95
- FBXO3 (F-box protein 3): biochemical pActivity 5.2
- MAPT (microtubule associated protein tau): biochemical pActivity 6.45
